Paroxysmal nonkinesigenic dyskinesia
Homo sapiens, DisGeNET, all sources

UMLS: C1869117
Class: Disease or Syndrome

Score 0.3 or more (3):
- PNKD (PNKD metallo-beta-lactamase domain containing)
- PRRT2 (proline rich transmembrane protein 2)
- SLC2A1 (solute carrier family 2 member 1)

Score 0.1 to 0.3 (2):
SCN8A, ST3GAL5

Score below 0.1, mostly text-mined (5):
CLCN1, GCH1, MR1, KCNMA1, SLC4A3
